microRNA set: IBSP
Species: Homo sapiens
Database: miEAA, miRTarBase mature

microRNAs (2):
hsa-miR-135b-5p, hsa-miR-26b-5p
